# pyruvate carboxylase activity

Organism: Xenopus laevis
Source: Gene Ontology annotations
Aspect: molecular function
Evidence codes: IEA electronic annotation

Catalysis of the reaction: ATP + bicarbonate + pyruvate = ADP + 2 H+ + oxaloacetate + phosphate.

Genes annotated directly (1):
- pc.L (pyruvate carboxylase L homeolog): enables, IEA

Identifier: GO:0004736
Parent terms: is a ligase activity, forming carbon-carbon bonds
